# melanosome localization

Organism: Mus musculus
Source: Gene Ontology annotations
Aspect: biological process
Evidence codes: IEA electronic annotation; IMP mutant phenotype; ISO sequence orthology; ISS sequence or structural similarity

Any process in which a melanosome is transported to, and/or maintained in, a specific location within the cell.

Genes annotated directly (5):
- Bloc1s6 (biogenesis of lysosomal organelles complex-1, subunit 6, pallidin): involved in, IMP (occurs in melanocyte; has input Stx12; has input Tyrp1; has input UniProtKB:Q5M8T2) PMID:22611153
- Mlph (melanophilin): acts upstream of or within, IMP PMID:11886590; IMP PMID:11887186; IMP PMID:14730011
- Mreg (melanoregulin): involved in, IMP PMID:22940130
- Myo5a (myosin VA): acts upstream of or within, IMP PMID:11266470; IMP PMID:14730011; IMP PMID:8962090
- Opn3 (opsin 3): involved in, ISS; IEA; ISO

Genes annotated directly: involved in, IEA; ISO (4):
- Gpr143 (G protein-coupled receptor 143)
- Rab27a (RAB27A, member RAS oncogene family)
- Vps33a (VPS33A CORVET/HOPS core subunit)
- Vps33b (vacuolar protein sorting 33B)

Further genes annotated to more specific terms (11):
- a (nonagouti)
- Bloc1s3 (biogenesis of lysosomal organelles complex-1, subunit 3)
- Bloc1s5 (biogenesis of lysosomal organelles complex-1, subunit 5, muted)
- Dctn1 (dynactin 1)
- Dctn2 (dynactin 2)
- Map2k1 (mitogen-activated protein kinase kinase 1)
- Rab11a (RAB11A, member RAS oncogene family)
- Rab11b (RAB11B, member RAS oncogene family)
- Rab17 (RAB17, member RAS oncogene family)
- Rab1a (RAB1A, member RAS oncogene family)
- Shroom2 (shroom family member 2)

Identifier: GO:0032400
Synonyms: melanosome localisation
Parent terms: is a pigment granule localization
Child terms with annotated genes: establishment of melanosome localization (16); melanosome transport (15)
